autophagy of nucleus (GO:0044804)
Caenorhabditis elegans, WormEnrichr library Coexpression Predicted GO Biological Process 2018

Set type: genes predicted for the term from their co-expression with genes already linked to it

Genes (75):
top-1, ztf-11, hrpa-1, dpy-27, dpy-30, rsp-2, asd-1, hel-1, gei-4, fox-1, cks-1, elof-1, alg-2, set-1, spr-3, pap-1, dhhc-1, cec-4, elt-1, F33H2.3, swan-1, hlh-2, cdk-4, mdt-18, dpff-1,
pbrm-1, mrg-1, unc-84, sdc-1, his-72, cdt-1, tam-1, atg-16.1, mig-2, atg-18, mec-8, bir-1, ash-2, sam-4, epg-2, pix-1, lin-66, sorf-1, cdl-1, bra-1, lgg-2, ubc-3, hmg-1.2, cdc-14, snrp-3,
flwr-1, lin-37, epg-7, R04A9.7, sli-1, ceh-21, sms-2, let-418, dct-1, unc-37, rsp-6, cdc-25.2, cfz-2, lsy-2, cht-1, sex-1, nrde-3, C56E6.2, cyb-1, nono-1, lgg-1, mab-20, rsp-4, jmjd-2, gnrr-2
